NADOLOL
Homo sapiens, Probes & Drugs

Targets (5):
- ADRA1A (adrenoceptor alpha 1A): cellular pActivity 5.11
- ADRB1 (adrenoceptor beta 1): antagonist; biochemical pActivity 6.99; drug target
- ADRB2 (adrenoceptor beta 2): biochemical pActivity 7.75; cellular pActivity 8.02
- ADRB3 (adrenoceptor beta 3): biochemical pActivity 6.18
- RECQL (RecQ like helicase): biochemical pActivity 6.9
